Gene group: Oxoadipate dehydrogenases (OADH)
Species: Drosophila melanogaster
Database: FlyBase gene groups
Identifier: FBgg0001962
Parent terms: subgroup of Aldehyde or oxo oxidoreductases, disulfide as acceptor (OXRAOD)

Members (1):
- CG1544 (uncharacterized protein)
